# cyclin D3-CDK6 complex

Organism: Homo sapiens
Source: Gene Ontology annotations
Aspect: cellular component
Evidence codes: IPI physical interaction

A protein complex consisting of cyclin D3 and cyclin-dependent kinase 6 (CDK6). Cyclins are characterized by periodicity in protein abundance throughout the cell cycle. Cyclin-dependent kinases represent a family of serine/threonine protein kinases that become active upon binding to a cyclin regulatory partner.

Genes annotated directly (2):
- CDK6 (cyclin dependent kinase 6): part of, IPI PMID:8114739
- CCND3 (cyclin D3): part of, IPI PMID:8114739

Identifier: GO:0097133
Parent terms: is a cyclin-dependent protein kinase holoenzyme complex
